Organism: Homo sapiens
Source: miEAA, miRTarBase mature

microRNAs (5):
- hsa-miR-17-5p
- hsa-miR-30c-5p
- hsa-miR-27b-3p
- hsa-miR-27a-3p
- hsa-miR-98-5p

microRNA set: MGEA5
